RAB6A
Homo sapiens, Harmonizome dataset Pathway Commons Protein-Protein Interactions

RAB6A, member RAS oncogene family. This gene encodes a member of the RAB family, which belongs to the small GTPase superfamily. GTPases of the RAB family bind to various effectors to regulate the targeting and fusion of transport carriers to acceptor compartments. This protein is located at the Golgi apparatus, which regulates trafficking in both a retrograde (from early endosomes and Golgi to the endoplasmic reticulum) and an anterograde (from the Golgi to the plasma membrane) directions. Myosin II is an effector of this protein in these processes. This protein is also involved in assembly of human cytomegalovirus (HCMV) by interacting with the cellular protein Bicaudal D1, which interacts with the HCMV virion tegument protein, pp150. Multiple alternatively spliced transcript variants encoding different isoforms have been identified. [provided by RefSeq, Aug 2011] (NCBI Entrez Gene Database, 5870)

Link: http://www.ncbi.nlm.nih.gov/gene/5870
Set type: interacting protein
Association: protein-protein associations from low-throughput or high-throughput protein-protein interaction data
Measurement: association by data aggregation

Genes (1059):
ABHD12, ABR, ACADVL, ACAP2, ACBD5, ACOT11, ACOT8, ACP1, ACSL1, ACSL3, ACSL4, ACSL5, ACTB, ACTN4, ADAM10, ADAP1, ADD1, ADD3, ADRM1, AFG3L2, AGK, AGPS, AGR2, AHNAK, AIDA,
AIFM1, AIP, AKAP8L, AKT1, AKT1S1, ALDH1B1, ALDH3A2, ALG1, ALYREF, ANKRD11, ANXA1, ANXA11, ANXA2, ANXA3, ANXA4, ANXA5, ANXA6, ANXA7, ANXA9, AP1B1, AP1G1, AP1M2, AP2A1, AP2A2, AP2B1,
AP3D1, AP3S1, APBA1, APMAP, ARAP1, ARCN1, ARF1, ARF3, ARF4, ARF5, ARF6, ARFGEF1, ARFGEF2, ARHGAP1, ARHGAP35, ARHGAP8, ARHGEF10L, ARL1, ARL2, ARL6IP1, ARL8A, ARL8B, ASAH1, ASPH, ASPSCR1,
ATAD3A, ATAD3B, ATG5, ATG7, ATM, ATP1A1, ATP1B3, ATP2A2, ATP2B4, ATP5F1A, ATP5F1B, ATP5F1C, ATP5F1D, ATP5MF, ATP5MG, ATP5MK, ATP5PB, ATP5PD, ATP5PF, ATP5PO, ATP6V0C, ATP6V0D1, ATP6V1A, ATP6V1B2, ATP6V1C1,
ATP6V1C2, ATP6V1D, ATP6V1E1, ATP6V1G1, ATP6V1H, ATR, ATXN10, ATXN2L, AUP1, AURKB, B3GAT3, B3GNT1, BAG2, BAX, BAZ1A, BAZ1B, BCAP29, BCAP31, BCCIP, BET1, BICD1, BICD2, BIN1, BLOC1S5, BLOC1S6,
BPNT1, BSG, BZW1, BZW2, C1QBP, C3, CAB39, CACYBP, CAD, CADPS2, CALM1, CALR, CAMK2G, CAND1, CANX, CAPRIN1, CAPZA1, CAPZB, CASK, CAT, CCDC124, CCDC47, CCDC50, CCDC85C, CCNC,
CCND1, CCT2, CCT5, CCT7, CD44, CD63, CD9, CDC42, CDC42BPB, CDC5L, CDCP1, CDH1, CDIPT, CDK1, CDK19, CDK4, CDK5, CENPV, CEPT1, CERS1, CFL1, CHCHD3, CHCHD6, CHD3, CHD4,
CHM, CHML, CHMP1A, CHMP1B, CHMP2A, CHMP4B, CHMP5, CHP1, CIP2A, CISD2, CKAP5, CLCC1, CLIC1, CLPB, CLPP, CLPTM1, CLPX, CLTA, CLTC, CNN2, CNOT9, CNPY3, COBLL1, COG3, COG4,
COMMD3, COMT, COPA, COPB1, COPB2, COPE, COPG1, COPZ1, COX17, COX4I1, COX5A, COX6C, COXFA4, CPNE1, CPNE3, CPT1A, CPT2, CSE1L, CSNK1A1, CSNK2A2, CST4, CSTA, CSTF1, CTNNA1, CTNNB1,
CTNND1, CUL3, CYB5B, CYB5R3, CYFIP1, CYP51A1, CYTH1, CYTH2, CYTH3, DAD1, DCTN1, DCTN2, DCTN3, DDB1, DDOST, DDX20, DGKK, DGKQ, DHCR7, DHRS7, DHRS7B, DIAPH1, DIDO1, DNAJA1, DNAJA2,
DNAJA4, DNAJB12, DNAJC11, DNAJC7, DNM2, DNMBP, DOCK1, DOCK5, DOCK6, DPM1, DRG1, DST, DSTN, DTYMK, DUSP23, DUSP3, DYNC1H1, DYNC1I2, DYNC1LI1, DYNC1LI2, DYNC2LI1, ECPAS, ECSIT, EEF1B2, EEF1G,
EEF2, EHD1, EHD4, EIF2B1, EIF2B2, EIF2B3, EIF2B4, EIF2B5, EIF2D, EIF2S1, EIF3M, EIF4A1, ELAVL1, ELMO3, ELOB, ELOC, EMD, ENO1, EPB41L1, EPB41L2, EPCAM, EPHA2, EPHX1, EPRS1, EPS8,
EPS8L2, EPS8L3, ERAP1, ERC1, ERGIC1, ERGIC3, ERLIN1, ERLIN2, ESYT1, ESYT2, ETHE1, EXOC1, EXOC2, EXOC3, EXOC4, EXOC5, EXOC6, EXOC7, EXOC8, EZR, FAF2, FAM162A, FAM186B, FANCD2, FANCI,
FAR1, FAR2, FASN, FCHO2, FDFT1, FGD4, FKBP2, FKBP8, FLNA, FLNB, FLNC, FLOT1, FNBP1L, FNTA, FRMPD3, G3BP1, G6PD, GAA, GAPDH, GBF1, GCC2, GCN1, GDI1, GDI2, GDPD1,
GET3, GID8, GIGYF1, GIGYF2, GLUD1, GLYR1, GNA11, GNAI1, GNAI2, GNAI3, GNAS, GNB1, GNB3, GNPAT, GOLGA1, GOLGA2, GOLGA4, GOLIM4, GOLPH3, GOPC, GOSR1, GOSR2, GPA33, GPAT4, GPRC5A,
GRB2, GRIPAP1, GSK3B, GTF3C3, GTF3C5, HACD3, HADHA, HADHB, HAX1, HCFC1, HEATR1, HECTD1, HGS, HLA-A, HLA-B, HLA-C, HLA-H, HM13, HNRNPD, HNRNPDL, HNRNPK, HNRNPM, HOOK1, HSD17B12, HSD17B4,
HSDL2, HSP90AA1, HSP90AB1, HSPA1B, HSPA6, HSPA8, HSPBP1, HSPD1, HTT, HUWE1, IARS1, IGF2BP2, ILF3, ILKAP, IMMT, IMPDH2, IPCEF1, IPO7, IPO8, IQGAP1, IQGAP2, IQGAP3, IRAK1, IRS4, IST1,
ITGA2, ITGA3, ITGA6, ITGAV, ITGB1, ITGB4, ITGB5, IWS1, JAK1, KIF1A, KIF1C, KIF20A, KIF20B, KIF2A, KIF4A, KIF5B, KIFC1, KLC1, KLC2, KLC4, KLHDC2, KPNA2, KPNB1, KRAS, KRTCAP2,
LAMP1, LBR, LDHA, LETM1, LGALS3, LGALS4, LGMN, LGR5, LIN7C, LLGL2, LMAN1, LMAN2, LMBR1, LMO7, LPCAT1, LPCAT2, LRCH4, LRP10, LRPPRC, LRRC59, LYPLAL1, M6PR, MAD2L1, MAIP1, MAP2K3,
MAP2K4, MAPK1, MAPK14, MAPK3, MAPK7, MAPK8, MAPK8IP3, MAPKAPK3, MAPRE1, MARCKSL1, MARK2, MARS1, MCAM, MCM2, MDN1, MED12, MED13, MED13L, MED14, MED15, MED16, MED17, MED20, MED23, MED24,
MED25, MED26, MED27, MED29, MED4, MED8, MED9, MIF, MLF2, MLLT11, MMS19, MOGS, MON2, MOSPD2, MSN, MTA2, MTDH, MTOR, MTX1, MUC13, MVP, MX1, MYH14, MYH9, MYL12A,
MYL6, MYL6B, MYO18A, MYO1A, MYO1E, MYO7B, MYOF, NAA15, NACA, NAP1L1, NAPG, NCAPG, NCLN, NDUFA13, NDUFA5, NDUFA8, NDUFAF3, NDUFAF4, NDUFS2, NDUFS3, NDUFS7, NIBAN2, NIPSNAP1, NIPSNAP2, NLRX1,
NOMO1, NOMO3, NOP58, NOTCH1, NOTCH2, NOTCH3, NOTCH4, NPM1, NPY, NRAS, NRBP1, NRF1, NSDHL, NSF, NSMCE3, NTPCR, NUCLEOLIN, NUDC, NUDT4, NUP205, NUP210, NUP50, NUP93, OCRL, OSBP,
OSBPL10, OSBPL8, PABPC1, PARP1, PCBP1, PCBP2, PCNA, PCYOX1, PDCD10, PDCD4, PDCD6, PDCD6IP, PDS5A, PDS5B, PDZD8, PFKL, PFKP, PGAM1, PGAM5, PGRMC1, PGRMC2, PHACTR4, PHB1, PHB2, PHGDH,
PHLDB1, PIGS, PIK3C2B, PIK3R1, PIK3R4, PIKFYVE, PIN1, PIP, PITPNA, PITPNB, PKM, PKN2, PLA2G4A, PLA2G4B, PLCB3, PLEC, PLEK2, PLEKHA2, PLEKHA5, PLEKHA7, PLEKHF2, PLEKHG3, PLEKHH1, PLIN3, PLLP,
PLS1, PMM1, PNKD, POLDIP2, POLR2A, POLR2B, POLR2H, POTEE, PPM1A, PPP1CA, PPP1CB, PPP1R7, PPP1R9B, PPP2CA, PPP2CB, PPP2R1A, PPP2R1B, PPP2R5C, PPP4R3A, PPP5C, PPP6C, PPT1, PRAF2, PRKAB1, PRKAG1,
PRKAR2A, PRKCD, PRKDC, PSEN1, PSMC6, PSMD2, PSMD6, PTGES2, PTK2, PTOV1, PTP4A1, PTPN1, PTPN9, PTRH2, PTTG1IP, PYCR2, RAB10, RAB11A, RAB11B, RAB12, RAB13, RAB14, RAB15, RAB17, RAB18,
RAB19, RAB1A, RAB1B, RAB21, RAB23, RAB2A, RAB33B, RAB35, RAB3GAP1, RAB43, RAB4A, RAB5A, RAB5B, RAB5C, RAB7A, RAB8A, RAB9A, RABAC1, RABEP1, RABGAP1, RABGGTB, RABL3, RABL6, RAC1, RAC2,
RACGAP1, RACK1, RAD23A, RAD23B, RAI14, RALA, RALB, RAN, RANBP1, RANBP17, RANBP9, RANGAP1, RAP1A, RAP1GDS1, RAP2B, RAPGEF4, RASL11A, RBBP4, RBX1, RCN2, RDH11, RDH13, RDX, REPS1, RFC3,
RFT1, RHEB, RHOA, RHOB, RHOT1, RHOT2, RIF1, RIMS1, RINT1, RMND1, RPA1, RPA2, RPA3, RPL12, RPL13, RPL14, RPL15, RPL17, RPL18, RPL19, RPL21, RPL22, RPL23, RPL23A, RPL26,
RPL27, RPL29, RPL3, RPL35, RPL36, RPL4, RPL5, RPL6, RPL7, RPL8, RPLP1, RPLP2, RPN1, RPN2, RPS14, RPS27, RPS28, RPS3A, RPS4X, RPS6, RPS6KA5, RPSA, RRAS, RRAS2, RSF1,
RSU1, RTN3, RTN4, RUVBL1, RUVBL2, SACM1L, SAR1A, SARNP, SCAMP1, SCAMP2, SCAMP3, SCARB2, SCCPDH, SCFD1, SCFD2, SCO2, SCP2, SDCBP, SDF4, SDHA, SEC22B, SEC23A, SEC31A, SEC61A1, SEC61B,
SEL1L, SEPTIN10, SEPTIN11, SEPTIN14, SEPTIN2, SEPTIN7, SEPTIN8, SEPTIN9, SERBP1, SFT2D3, SFXN1, SGK3, SGPL1, SHB, SIGMAR1, SKP1, SLC16A1, SLC1A5, SLC25A1, SLC25A10, SLC25A11, SLC25A12, SLC25A13, SLC25A18, SLC25A24,
SLC25A3, SLC25A33, SLC25A4, SLC25A5, SLC25A6, SLC2A1, SLC2A14, SLC2A3, SLC30A9, SLC37A4, SLC3A2, SLC7A1, SLC7A5, SMAD2, SMAD4, SMC1A, SMC2, SMC3, SMC4, SNAP23, SNAPIN, SNF8, SNPH, SNRPF, SNX1,
SNX12, SNX13, SNX14, SNX2, SNX3, SNX4, SNX5, SPAG5, SPECC1L, SPTAN1, SPTBN1, SPTLC1, SPTLC2, SQOR, SRP14, SRP54, SRP68, SRP72, SRP9, SRPK1, SRPRB, SRSF2, SSR1, SSR3, SSR4,
SSRP1, ST13, STAG1, STAM, STAMBPL1, STARD10, STARD5, STAT1, STAT2, STAT3, STEAP3, STIP1, STOML2, STT3A, STT3B, STUB1, STX12, STX16, STX17, STX18, STX3, STX4, STX5, STXBP2, STXBP3,
STXBP5, SUCLA2, SV2A, SWAP70, SYK, SYNE2, SYNGR1, SYNGR2, SYNJ2BP, SYTL5, TAGLN2, TAP1, TAP2, TARS2, TBC1D15, TBC1D4, TBCD, TEC, TECR, TFRC, TIMM10, TIMM23, TIMM50, TJP1, TJP2,
TLN1, TLN2, TM9SF1, TM9SF2, TM9SF4, TMED10, TMED2, TMED9, TMEM109, TMEM161A, TMEM205, TMEM33, TMF1, TMOD2, TMOD3, TMX1, TNFAIP8, TNPO1, TNPO2, TNPO3, TNS2, TOM1, TOMM22, TOMM34, TOMM70,
TOR1AIP1, TP53BP2, TPD52, TPD52L2, TPM3, TPX2, TRAFD1, TRAP1, TRAPPC3, TRAPPC4, TRIM24, TRIM28, TRIP13, TRRAP, TSPAN8, TTC1, TTC39B, TTI1, TUBA1B, TUBA1C, TUBB, TUBB2A, TUBB3, TUBB4A, TUBB4B,
TUBB6, TUFM, TXLNA, TXLNG, TXN, UBC, UBE2C, UBE2N, UBE3C, UBQLN2, UCHL3, UCK2, UFL1, UHRF1, ULK3, UNC45A, UNC93B1, UQCRC1, UQCRC2, URGCP, USE1, USH1C, USO1, USP7, USP8,
USP9X, VAC14, VAMP3, VAMP7, VAMP8, VAPA, VAPB, VASP, VAT1, VAV2, VCP, VDAC1, VDAC2, VHL, VIM, VIPAS39, VPS16, VPS18, VPS25, VPS26A, VPS28, VPS29, VPS33A, VPS33B, VPS35,
VPS36, VPS37B, VPS4A, VPS4B, VPS51, VSNL1, VTA1, VTI1A, WASF2, WASHC2A, WASHC4, WASL, WRNIP1, XPO1, XPO4, XPO5, XPO7, XPOT, XRCC5, YBX1, YME1L1, YWHAB, YWHAE, YWHAG, YWHAQ,
YWHAZ, ZC3H15, ZFPL1, ZFYVE1, ZMPSTE24, ZNG1F, ZW10, ZWILCH, ZWINT
